Organism: Homo sapiens
Source: singleCellBase
Tissue: Cornea

Markers, PMID 33388438 (5):
- RRM2 (ribonucleotide reductase regulatory subunit M2)
- TOP2A (DNA topoisomerase II alpha)
- BIRC5 (baculoviral IAP repeat containing 5)
- PLK1 (polo like kinase 1)
- MKI67 (marker of proliferation Ki-67)

Cell type: Amplifying cell, Cornea
Subtypes: Transiently amplifying cells (TACs)
Papers: Single-cell transcriptomics identifies limbal stem cell population and cell types mapping its differentiation trajectory in limbal basal epithelium of Human cornea
